# GO0030900 forebrain development

Organism: Homo sapiens
Source: miEAA, miRWalk GO mature

microRNAs (90):
hsa-let-7a-5p hsa-let-7b-5p hsa-let-7d-5p hsa-let-7e-5p hsa-let-7f-5p hsa-miR-1-3p hsa-miR-101-3p hsa-miR-106a-5p hsa-miR-106b-5p hsa-miR-10a-5p hsa-miR-122-5p hsa-miR-1226-3p hsa-miR-124-3p hsa-miR-125b-5p hsa-miR-126-3p hsa-miR-1260b hsa-miR-128-3p hsa-miR-1303 hsa-miR-130b-3p hsa-miR-132-3p hsa-miR-140-5p hsa-miR-141-3p hsa-miR-145-5p hsa-miR-149-3p hsa-miR-149-5p
hsa-miR-150-5p hsa-miR-155-5p hsa-miR-16-5p hsa-miR-17-5p hsa-miR-181a-5p hsa-miR-181b-5p hsa-miR-186-5p hsa-miR-192-5p hsa-miR-193b-3p hsa-miR-196a-5p hsa-miR-200a-3p hsa-miR-200b-3p hsa-miR-200c-3p hsa-miR-205-5p hsa-miR-206 hsa-miR-20a-5p hsa-miR-21-5p hsa-miR-214-3p hsa-miR-215-5p hsa-miR-221-3p hsa-miR-222-3p hsa-miR-223-3p hsa-miR-23b-3p hsa-miR-24-3p hsa-miR-26a-5p
hsa-miR-26b-5p hsa-miR-296-3p hsa-miR-29a-3p hsa-miR-302a-3p hsa-miR-30a-5p hsa-miR-30c-5p hsa-miR-31-5p hsa-miR-320a-3p hsa-miR-324-3p hsa-miR-324-5p hsa-miR-330-3p hsa-miR-331-3p hsa-miR-335-5p hsa-miR-33a-5p hsa-miR-340-5p hsa-miR-342-5p hsa-miR-346 hsa-miR-34a-5p hsa-miR-34b-3p hsa-miR-34c-5p hsa-miR-362-3p hsa-miR-375-3p hsa-miR-429 hsa-miR-484 hsa-miR-522-3p
hsa-miR-532-3p hsa-miR-548b-3p hsa-miR-577 hsa-miR-590-3p hsa-miR-615-3p hsa-miR-7-5p hsa-miR-744-5p hsa-miR-877-3p hsa-miR-877-5p hsa-miR-92a-3p hsa-miR-93-3p hsa-miR-93-5p hsa-miR-935 hsa-miR-96-5p hsa-miR-98-5p
